microRNA set: regulation of urine volume (GO:0035809)
Species: Mus musculus
Database: miEAA, GO Annotations indirect mature

microRNAs (5):
- mmu-miR-3473c
- mmu-miR-1952
- mmu-miR-362-3p
- mmu-miR-329-3p
- mmu-miR-466i-3p
